Organism: Homo sapiens
Source: miEAA, NPInter mature

microRNAs (94):
- hsa-miR-100-3p
- hsa-miR-1262
- hsa-miR-127-3p
- hsa-miR-1288-3p
- hsa-miR-1291
- hsa-miR-1305
- hsa-miR-130a-3p
- hsa-miR-130b-3p
- hsa-miR-133b
- hsa-miR-137-3p
- hsa-miR-143-3p
- hsa-miR-146a-3p
- hsa-miR-146b-3p
- hsa-miR-148a-3p
- hsa-miR-148b-3p
- hsa-miR-149-3p
- hsa-miR-152-3p
- hsa-miR-1825
- hsa-miR-186-3p
- hsa-miR-1972
- hsa-miR-199a-3p
- hsa-miR-199b-3p
- hsa-miR-19b-1-5p
- hsa-miR-200b-3p
- hsa-miR-200b-5p
- hsa-miR-200c-3p
- hsa-miR-205-3p
- hsa-miR-2115-3p
- hsa-miR-2117
- hsa-miR-216b-5p
- hsa-miR-217-5p
- hsa-miR-218-1-3p
- hsa-miR-25-3p
- hsa-miR-29b-2-5p
- hsa-miR-301a-3p
- hsa-miR-301b-3p
- hsa-miR-302c-3p
- hsa-miR-30c-1-3p
- hsa-miR-30e-3p
- hsa-miR-3115
- hsa-miR-3132
- hsa-miR-3140-3p
- hsa-miR-3143
- hsa-miR-3148
- hsa-miR-3153
- hsa-miR-3169
- hsa-miR-32-3p
- hsa-miR-324-3p
- hsa-miR-329-3p
- hsa-miR-335-3p
- hsa-miR-345-5p
- hsa-miR-363-3p
- hsa-miR-3663-5p
- hsa-miR-3666
- hsa-miR-367-3p
- hsa-miR-370-3p
- hsa-miR-373-3p
- hsa-miR-374a-3p
- hsa-miR-374b-3p
- hsa-miR-377-3p
- hsa-miR-409-5p
- hsa-miR-412-3p
- hsa-miR-421
- hsa-miR-4252
- hsa-miR-4255
- hsa-miR-4273
- hsa-miR-4276
- hsa-miR-4282
- hsa-miR-429
- hsa-miR-4295
- hsa-miR-454-3p
- hsa-miR-489-3p
- hsa-miR-491-3p
- hsa-miR-509-3-5p
- hsa-miR-509-3p
- hsa-miR-513a-3p
- hsa-miR-517c-3p
- hsa-miR-519a-3p
- hsa-miR-519b-3p
- hsa-miR-519c-3p
- hsa-miR-548c-3p
- hsa-miR-549a-3p
- hsa-miR-589-3p
- hsa-miR-607
- hsa-miR-616-3p
- hsa-miR-625-3p
- hsa-miR-628-3p
- hsa-miR-668-3p
- hsa-miR-6893-3p
- hsa-miR-802
- hsa-miR-92a-1-5p
- hsa-miR-92b-3p
- hsa-miR-93-3p
- hsa-miR-944

microRNA set: CCT6A
